lysosomal HOPS complex
Mus musculus, Gene Ontology annotations

Any HOPS complex that is part of a lysosomal membrane.

Identifier: GO:1902501
Synonyms: lysosomal membrane HOPS complex
Parent terms: is a vacuolar HOPS complex; part of lysosomal membrane
Aspect: cellular component
Evidence codes: IBA biological aspect of ancestor; IEA electronic annotation; ISO sequence orthology; ISS sequence or structural similarity

Genes annotated directly (2):
- Vps39 (VPS39 HOPS complex subunit): part of, ISS; IBA; IEA; ISO
- Vps41 (VPS41 HOPS complex subunit): part of, ISS; IEA; ISO
